Transcription factor: E2F2 (E2F transcription factor 2)
Species: Homo sapiens
Database: TransmiR v3, ChIP-seq

Level 1: binding at a predicted promoter (17):
- hsa-mir-26a-1
- hsa-mir-6835
- hsa-mir-1302-3
- hsa-mir-486-1
- hsa-mir-4793
- hsa-mir-4503
- hsa-mir-6825
- hsa-mir-4440
- hsa-mir-2467
- hsa-mir-564
- hsa-mir-12136
- hsa-mir-153-1
- hsa-mir-1302-10
- hsa-mir-4441
- hsa-mir-7-3
- hsa-mir-4747
- hsa-mir-7976

Level 2: binding at a promoter supported by high-throughput data (14):
hsa-mir-1253 hsa-mir-1306 hsa-mir-1914 hsa-mir-2909 hsa-mir-3618 hsa-mir-4485 hsa-mir-5000 hsa-mir-548d-1 hsa-mir-647 hsa-mir-6512 hsa-mir-6723 hsa-mir-6783 hsa-mir-6816 hsa-mir-6859-3
